# pore complex

Organism: Drosophila melanogaster
Source: Gene Ontology annotations
Aspect: cellular component
Evidence codes: IEA electronic annotation

A protein complex providing a discrete opening in a membrane that allows the passage of gases and/or liquids.

Genes annotated directly (2):
- Tsp3A (Tetraspanin 3A): part of, IEA
- Tsp86D (Tetraspanin 86D): part of, IEA

Further genes annotated to more specific terms (2):
- Ant2 (Adenine nucleotide translocase 2)
- sesB (stress-sensitive B)

Identifier: GO:0046930
Synonyms: pore
Parent terms: is a membrane protein complex
Child terms with annotated genes: mitochondrial permeability transition pore complex (2)
